microRNA set: Rbm33
Species: Mus musculus
Database: miEAA, miRTarBase mature

microRNAs (5):
mmu-miR-223-3p, mmu-miR-362-5p, mmu-let-7b-5p, mmu-miR-7b-5p, mmu-miR-541-5p
